Gene list: PMC3585940 F5
Species: Homo sapiens
Database: Enrichr library PFOCR Pathways 2023
Study: PMC3585940
Set type: genes read from a pathway figure of a published paper
Resource: https://pfocr.wikipathways.org/

Genes (19):
ACLY, CD36, CPT1A, CPT2, DGAT1, EHHADH, ELOVL6, FAS, FASN, FBP1, G6PC1, GCK, GPAM, PCK1, PFKM, PKLR, PPARA, PYGL, UGP2
